GO term: transmembrane receptor protein serine/threonine kinase activity
Species: Xenopus tropicalis
Database: Gene Ontology annotations
Description: Combining with a signal and transmitting the signal from one side of the membrane to the other to initiate a change in cell activity by catalysis of the reaction: ATP protein serine = ADP + protein serine phosphate, and ATP + protein threonine = ADP + protein threonine phosphate.
Identifier: GO:0004675
Parent terms: is a protein serine/threonine kinase activity; is a transmembrane receptor protein kinase activity
Child terms with annotated genes: transforming growth factor beta receptor activity (10); activin receptor activity (7)
Aspect: molecular function
Evidence codes: IEA electronic annotation

Genes annotated directly: enables, IEA (13):
- acvr1 (activin A receptor type 1)
- acvr1b (activin A receptor type 1B)
- acvr1c (activin A receptor type 1C)
- acvr2a (activin A receptor type 2A)
- acvr2b (activin A receptor type 2B)
- acvrl1 (activin A receptor like type 1)
- amhr2 (anti-Mullerian hormone receptor type II)
- bmpr1a (bone morphogenetic protein receptor type 1A)
- bmpr1b (bone morphogenetic protein receptor type 1B)
- bmpr2 (bone morphogenetic protein receptor type II)
- tgfbr1 (transforming growth factor beta receptor I)
- tgfbr2 (transforming growth factor beta receptor 2)
- tgfbr2l (transforming growth factor, beta receptor 2 like)

Further genes annotated to more specific terms (1):
tgfbr3
